# Bradykinin receptors (BDKR)

Organism: Homo sapiens
Source: HGNC gene groups

The bradykinin receptor family is a group of G-protein coupled receptors whose principal ligand is the protein bradykinin.  There are two Bradykinin receptors: the B 1 receptor and the B 2 receptor.

Members (2):
- BDKRB1 (bradykinin receptor B1)
- BDKRB2 (bradykinin receptor B2)

Identifier: HGNC group 223
Parent terms: subgroup of Peptide receptors
